Organism: Homo sapiens
Source: miEAA, NPInter precursor

microRNAs (8):
- hsa-mir-148b
- hsa-mir-150
- hsa-mir-206
- hsa-mir-451a
- hsa-mir-6807
- hsa-mir-6838
- hsa-mir-98
- hsa-mir-99b

microRNA set: H2AFZ
